Organism: Homo sapiens
Source: miEAA, GO Annotations indirect mature

microRNAs (990):
hsa-miR-365a-5p hsa-miR-30b-5p hsa-miR-6513-3p hsa-miR-495-3p hsa-miR-4698 hsa-miR-1252-3p hsa-miR-504-5p hsa-miR-892c-5p hsa-miR-1256 hsa-miR-6737-5p hsa-miR-3155b hsa-miR-6847-3p hsa-miR-5693 hsa-miR-8063 hsa-miR-2278 hsa-miR-6845-3p hsa-miR-3652 hsa-miR-3175 hsa-miR-6812-5p hsa-miR-623 hsa-miR-125a-3p hsa-miR-16-2-3p hsa-miR-7157-3p hsa-miR-382-5p hsa-miR-6741-3p
hsa-miR-6744-3p hsa-miR-1305 hsa-miR-6811-5p hsa-miR-1321 hsa-miR-383-5p hsa-miR-449b-5p hsa-miR-7158-3p hsa-miR-133a-3p hsa-miR-20b-5p hsa-miR-513b-3p hsa-let-7d-5p hsa-miR-95-5p hsa-miR-4505 hsa-miR-8052 hsa-miR-1296-5p hsa-miR-6834-5p hsa-miR-29b-2-5p hsa-miR-6797-5p hsa-miR-3916 hsa-miR-6851-5p hsa-miR-296-3p hsa-miR-8083 hsa-miR-6890-3p hsa-miR-4789-5p hsa-miR-330-3p
hsa-miR-605-5p hsa-miR-3926 hsa-miR-548ar-3p hsa-miR-675-5p hsa-miR-99a-3p hsa-miR-548as-3p hsa-miR-4466 hsa-miR-29b-1-5p hsa-miR-4526 hsa-miR-6735-5p hsa-miR-340-5p hsa-miR-3529-3p hsa-miR-3646 hsa-miR-1286 hsa-miR-6889-5p hsa-miR-4745-5p hsa-miR-6764-3p hsa-miR-548j-3p hsa-miR-548an hsa-miR-1245a hsa-miR-6747-3p hsa-miR-3149 hsa-miR-4763-3p hsa-miR-5002-5p hsa-miR-6131
hsa-miR-767-3p hsa-miR-760 hsa-miR-330-5p hsa-miR-27b-3p hsa-miR-367-5p hsa-miR-128-3p hsa-miR-516a-3p hsa-miR-637 hsa-miR-6852-5p hsa-miR-4759 hsa-miR-5688 hsa-miR-6133 hsa-miR-455-3p hsa-miR-4722-3p hsa-miR-892b hsa-miR-3137 hsa-miR-193a-5p hsa-miR-548h-3p hsa-miR-3665 hsa-miR-548aa hsa-miR-5004-3p hsa-miR-3618 hsa-miR-130b-3p hsa-miR-873-5p hsa-miR-4481
hsa-miR-6878-3p hsa-miR-4644 hsa-miR-615-3p hsa-miR-3678-3p hsa-miR-6823-5p hsa-miR-2681-5p hsa-miR-324-3p hsa-miR-98-5p hsa-miR-6721-5p hsa-miR-6744-5p hsa-miR-1537-3p hsa-miR-5680 hsa-miR-302f hsa-miR-3664-5p hsa-miR-6769a-5p hsa-miR-6813-5p hsa-miR-6743-5p hsa-miR-524-5p hsa-miR-4762-5p hsa-miR-34c-5p hsa-miR-4700-5p hsa-miR-6780b-5p hsa-miR-877-3p hsa-miR-106b-5p hsa-miR-4488
hsa-miR-3660 hsa-miR-655-5p hsa-miR-561-3p hsa-miR-1229-3p hsa-miR-6839-5p hsa-miR-137-3p hsa-miR-944 hsa-miR-935 hsa-miR-5692a hsa-miR-6807-5p hsa-miR-552-5p hsa-miR-149-5p hsa-miR-6843-3p hsa-miR-144-3p hsa-miR-6088 hsa-let-7c-5p hsa-miR-3692-5p hsa-miR-4757-5p hsa-miR-378a-3p hsa-miR-6132 hsa-miR-1179 hsa-miR-30a-5p hsa-miR-92b-5p hsa-miR-6875-5p hsa-miR-125a-5p
hsa-miR-211-3p hsa-miR-148a-3p hsa-miR-6071 hsa-miR-6858-3p hsa-miR-4643 hsa-miR-6855-5p hsa-miR-197-3p hsa-miR-6766-3p hsa-miR-603 hsa-miR-363-5p hsa-miR-6081 hsa-miR-429 hsa-miR-8081 hsa-miR-1252-5p hsa-miR-100-5p hsa-miR-3144-5p hsa-miR-5193 hsa-miR-328-3p hsa-miR-4659b-3p hsa-miR-4514 hsa-miR-580-3p hsa-miR-6811-3p hsa-miR-664a-5p hsa-miR-1307-3p hsa-miR-6856-5p
hsa-miR-8064 hsa-miR-183-3p hsa-miR-548c-5p hsa-miR-516b-3p hsa-miR-6831-3p hsa-miR-548x-5p hsa-miR-548ah-3p hsa-miR-5100 hsa-miR-181b-3p hsa-miR-6831-5p hsa-miR-4724-5p hsa-miR-6730-3p hsa-miR-4753-5p hsa-miR-6837-3p hsa-miR-1291 hsa-miR-939-3p hsa-miR-3674 hsa-miR-6765-5p hsa-miR-31-5p hsa-miR-4641 hsa-miR-548ab hsa-miR-6832-3p hsa-miR-4721 hsa-miR-4528 hsa-miR-4744
hsa-miR-93-3p hsa-miR-548t-3p hsa-miR-1295a hsa-miR-375-3p hsa-miR-5587-5p hsa-miR-615-5p hsa-miR-6848-5p hsa-miR-548au-5p hsa-miR-6804-5p hsa-miR-6165 hsa-miR-3199 hsa-miR-7106-3p hsa-miR-378a-5p hsa-miR-23a-5p hsa-miR-5689 hsa-miR-4679 hsa-miR-33a-3p hsa-miR-625-5p hsa-miR-1292-5p hsa-miR-937-5p hsa-miR-4667-3p hsa-miR-4777-3p hsa-miR-3619-5p hsa-miR-4789-3p hsa-miR-24-3p
hsa-miR-940 hsa-miR-6840-3p hsa-miR-5582-5p hsa-miR-548ak hsa-miR-6755-3p hsa-miR-8073 hsa-miR-185-5p hsa-miR-6827-5p hsa-miR-302d-3p hsa-miR-214-3p hsa-miR-4668-3p hsa-miR-4510 hsa-miR-3921 hsa-miR-4802-3p hsa-miR-4473 hsa-miR-6511a-3p hsa-miR-7111-3p hsa-miR-6764-5p hsa-miR-520d-5p hsa-miR-1251-5p hsa-miR-3908 hsa-miR-3691-3p hsa-miR-4444 hsa-miR-2110 hsa-miR-1224-5p
hsa-miR-339-5p hsa-miR-548v hsa-miR-4457 hsa-miR-4306 hsa-miR-5093 hsa-miR-2115-5p hsa-miR-1193 hsa-miR-568 hsa-miR-361-5p hsa-miR-4525 hsa-miR-193b-3p hsa-miR-200b-3p hsa-miR-1298-3p hsa-miR-3666 hsa-miR-504-3p hsa-miR-4766-3p hsa-miR-4710 hsa-miR-195-5p hsa-miR-5590-3p hsa-miR-3121-3p hsa-miR-320c hsa-miR-3197 hsa-miR-3120-3p hsa-miR-6879-5p hsa-miR-519b-3p
hsa-miR-4325 hsa-miR-133b hsa-miR-203b-3p hsa-miR-370-3p hsa-miR-8055 hsa-miR-5588-3p hsa-miR-224-3p hsa-miR-4690-3p hsa-miR-548s hsa-miR-374b-5p hsa-let-7i-5p hsa-miR-6769b-5p hsa-miR-6777-5p hsa-miR-186-5p hsa-miR-320a-3p hsa-miR-1306-5p hsa-miR-4746-3p hsa-miR-30d-5p hsa-miR-5582-3p hsa-miR-525-5p hsa-miR-4639-3p hsa-miR-4708-5p hsa-miR-545-3p hsa-miR-4717-5p hsa-miR-4770
hsa-miR-125b-2-3p hsa-miR-5585-5p hsa-let-7a-5p hsa-miR-619-5p hsa-miR-4447 hsa-miR-4539 hsa-miR-3619-3p hsa-miR-136-5p hsa-miR-519a-3p hsa-miR-377-5p hsa-miR-6750-5p hsa-miR-302c-3p hsa-miR-647 hsa-miR-99a-5p hsa-miR-1238-5p hsa-miR-3173-5p hsa-miR-6134 hsa-miR-559 hsa-miR-4739 hsa-miR-3117-3p hsa-miR-30c-5p hsa-miR-486-3p hsa-miR-3135b hsa-miR-654-5p hsa-miR-126-3p
hsa-miR-3924 hsa-miR-6835-5p hsa-miR-34b-5p hsa-miR-5187-5p hsa-miR-551b-5p hsa-miR-583 hsa-miR-4695-5p hsa-miR-1226-3p hsa-miR-4509 hsa-miR-5006-3p hsa-miR-4659a-3p hsa-miR-653-3p hsa-miR-1277-5p hsa-miR-548ae-5p hsa-miR-454-3p hsa-miR-548c-3p hsa-miR-206 hsa-miR-3192-5p hsa-miR-513b-5p hsa-miR-6754-3p hsa-miR-548e-5p hsa-miR-181b-2-3p hsa-miR-513a-3p hsa-miR-202-3p hsa-miR-4665-5p
hsa-miR-183-5p hsa-miR-4781-3p hsa-miR-4708-3p hsa-miR-3940-5p hsa-miR-6893-3p hsa-miR-519c-3p hsa-miR-2276-3p hsa-miR-7843-5p hsa-miR-124-3p hsa-miR-4694-3p hsa-miR-4795-3p hsa-miR-7-1-3p hsa-miR-451b hsa-miR-4714-5p hsa-miR-4270 hsa-miR-22-5p hsa-miR-548ap-3p hsa-miR-6895-5p hsa-miR-4756-5p hsa-miR-3201 hsa-miR-1245b-5p hsa-miR-520b-3p hsa-miR-203a-3p hsa-miR-6820-5p hsa-miR-519d-3p
hsa-miR-6734-5p hsa-miR-542-5p hsa-miR-505-5p hsa-miR-325 hsa-miR-550b-3p hsa-miR-16-1-3p hsa-miR-372-3p hsa-miR-548a-3p hsa-miR-3915 hsa-miR-708-3p hsa-miR-6822-3p hsa-miR-548ac hsa-miR-5007-3p hsa-miR-16-5p hsa-miR-25-3p hsa-miR-6731-5p hsa-miR-4283 hsa-miR-6722-5p hsa-miR-4756-3p hsa-miR-4632-5p hsa-miR-143-5p hsa-miR-3942-3p hsa-miR-3977 hsa-miR-636 hsa-miR-3614-5p
hsa-miR-6509-3p hsa-miR-3185 hsa-miR-593-5p hsa-miR-6858-5p hsa-miR-3927-3p hsa-miR-3918 hsa-miR-21-5p hsa-miR-506-5p hsa-miR-3689b-5p hsa-miR-6844 hsa-miR-548e-3p hsa-miR-627-3p hsa-miR-4689 hsa-miR-3910 hsa-miR-522-3p hsa-miR-6793-3p hsa-miR-3194-5p hsa-miR-6866-5p hsa-miR-145-3p hsa-miR-4726-3p hsa-miR-7843-3p hsa-miR-374a-5p hsa-miR-1207-5p hsa-miR-4492 hsa-miR-548ax
hsa-miR-185-3p hsa-miR-548ay-5p hsa-miR-221-5p hsa-miR-1247-3p hsa-miR-192-3p hsa-miR-548ad-5p hsa-miR-590-5p hsa-miR-4709-3p hsa-miR-3680-3p hsa-miR-582-5p hsa-miR-29c-3p hsa-miR-4761-3p hsa-miR-548ar-5p hsa-miR-4776-5p hsa-miR-6777-3p hsa-miR-6856-3p hsa-miR-7155-5p hsa-miR-1255b-5p hsa-miR-219a-2-3p hsa-miR-6887-3p hsa-miR-3649 hsa-miR-132-3p hsa-miR-6077 hsa-miR-548ay-3p hsa-miR-29a-3p
hsa-miR-6890-5p hsa-miR-1243 hsa-miR-539-3p hsa-miR-6878-5p hsa-miR-6773-3p hsa-miR-3613-5p hsa-miR-4524b-3p hsa-miR-1249-5p hsa-miR-496 hsa-miR-578 hsa-miR-1976 hsa-miR-92a-1-5p hsa-miR-23c hsa-miR-93-5p hsa-miR-4252 hsa-miR-3143 hsa-miR-6742-3p hsa-miR-381-3p hsa-miR-6737-3p hsa-miR-218-5p hsa-miR-423-3p hsa-miR-19b-3p hsa-miR-3150b-3p hsa-miR-548g-5p hsa-miR-4308
hsa-miR-3672 hsa-miR-4634 hsa-miR-627-5p hsa-miR-4690-5p hsa-miR-187-5p hsa-miR-34a-5p hsa-miR-181a-5p hsa-miR-6085 hsa-miR-4699-3p hsa-miR-5685 hsa-miR-497-5p hsa-miR-4803 hsa-miR-518c-5p hsa-miR-580-5p hsa-miR-7109-5p hsa-miR-4472 hsa-miR-3689d hsa-miR-4680-5p hsa-miR-1237-3p hsa-miR-6074 hsa-miR-6842-3p hsa-miR-3180-5p hsa-miR-575 hsa-miR-6809-5p hsa-miR-4524a-3p
hsa-miR-1468-3p hsa-miR-17-5p hsa-miR-421 hsa-miR-6719-3p hsa-miR-2682-5p hsa-miR-151a-3p hsa-miR-526b-3p hsa-miR-1-3p hsa-miR-548x-3p hsa-miR-5692b hsa-miR-4500 hsa-miR-4731-5p hsa-miR-4755-5p hsa-miR-3616-3p hsa-miR-671-5p hsa-miR-548a-5p hsa-miR-4477a hsa-miR-548az-5p hsa-miR-6838-5p hsa-miR-6873-5p hsa-miR-4266 hsa-miR-4768-3p hsa-miR-6880-5p hsa-miR-15b-5p hsa-miR-4311
hsa-miR-107 hsa-miR-4676-5p hsa-miR-548t-5p hsa-miR-6792-5p hsa-miR-6795-5p hsa-miR-4715-3p hsa-miR-374c-3p hsa-miR-4328 hsa-miR-1237-5p hsa-miR-2115-3p hsa-miR-508-3p hsa-miR-4728-5p hsa-miR-3150a-3p hsa-miR-520e-3p hsa-miR-7-2-3p hsa-miR-5698 hsa-miR-548b-5p hsa-miR-6505-5p hsa-miR-520a-3p hsa-miR-7110-5p hsa-miR-302e hsa-miR-4747-3p hsa-miR-134-5p hsa-miR-6875-3p hsa-miR-96-5p
hsa-miR-103a-3p hsa-miR-6745 hsa-miR-5094 hsa-miR-142-5p hsa-miR-323a-3p hsa-miR-4314 hsa-miR-6127 hsa-miR-651-3p hsa-miR-517-5p hsa-miR-4458 hsa-miR-6829-3p hsa-miR-6781-5p hsa-miR-10a-5p hsa-miR-4295 hsa-miR-4423-5p hsa-miR-6785-5p hsa-miR-214-5p hsa-miR-5572 hsa-miR-26b-5p hsa-miR-5089-5p hsa-miR-6510-5p hsa-miR-410-3p hsa-miR-6086 hsa-miR-450b-5p hsa-miR-6817-5p
hsa-miR-6501-5p hsa-miR-211-5p hsa-miR-491-3p hsa-miR-638 hsa-miR-1910-5p hsa-miR-196a-5p hsa-miR-19a-3p hsa-miR-6828-5p hsa-miR-6803-5p hsa-miR-7112-5p hsa-miR-4667-5p hsa-miR-365b-5p hsa-miR-4468 hsa-miR-624-3p hsa-miR-6883-5p hsa-miR-221-3p hsa-miR-6722-3p hsa-miR-1909-3p hsa-miR-4494 hsa-miR-149-3p hsa-miR-613 hsa-miR-371a-5p hsa-miR-3529-5p hsa-miR-4263 hsa-miR-150-5p
hsa-miR-503-5p hsa-miR-548bb-5p hsa-miR-6791-3p hsa-miR-6870-5p hsa-miR-301b-3p hsa-miR-222-3p hsa-miR-4696 hsa-miR-490-5p hsa-miR-4451 hsa-miR-660-5p hsa-miR-335-3p hsa-miR-1276 hsa-miR-378j hsa-miR-6808-5p hsa-miR-4786-3p hsa-miR-4422 hsa-miR-374b-3p hsa-miR-548n hsa-miR-3064-5p hsa-miR-2467-3p hsa-miR-182-5p hsa-miR-4498 hsa-miR-3606-3p hsa-miR-1245b-3p hsa-miR-338-5p
hsa-miR-6794-3p hsa-miR-10b-5p hsa-miR-3613-3p hsa-miR-6859-5p hsa-miR-769-3p hsa-miR-5589-5p hsa-miR-6769b-3p hsa-miR-4686 hsa-miR-31-3p hsa-miR-101-3p hsa-miR-6819-5p hsa-miR-382-3p hsa-miR-660-3p hsa-miR-29a-5p hsa-miR-5001-5p hsa-miR-4279 hsa-miR-3689f hsa-miR-3126-5p hsa-miR-652-3p hsa-miR-301a-3p hsa-miR-6783-3p hsa-miR-548ap-5p hsa-miR-670-5p hsa-miR-7847-3p hsa-miR-26a-5p
hsa-miR-6752-5p hsa-miR-761 hsa-let-7c-3p hsa-miR-219a-5p hsa-miR-6727-3p hsa-miR-6881-5p hsa-miR-649 hsa-miR-4727-5p hsa-miR-6842-5p hsa-miR-6511a-5p hsa-miR-452-3p hsa-miR-4799-5p hsa-miR-520c-3p hsa-miR-4778-3p hsa-miR-4725-3p hsa-miR-4485-5p hsa-miR-6838-3p hsa-miR-6507-5p hsa-miR-6848-3p hsa-miR-1915-3p hsa-miR-548j-5p hsa-miR-6511b-3p hsa-miR-4711-5p hsa-miR-7162-5p hsa-miR-3125
hsa-miR-6511b-5p hsa-miR-4635 hsa-miR-122-5p hsa-miR-186-3p hsa-miR-8085 hsa-miR-4524a-5p hsa-miR-4772-3p hsa-miR-6828-3p hsa-miR-3133 hsa-miR-212-5p hsa-miR-3942-5p hsa-miR-543 hsa-miR-7111-5p hsa-miR-6514-3p hsa-miR-6758-5p hsa-miR-146a-5p hsa-miR-296-5p hsa-miR-6832-5p hsa-miR-4791 hsa-miR-219b-3p hsa-miR-6836-5p hsa-miR-3922-5p hsa-miR-6506-5p hsa-miR-3142 hsa-miR-4719
hsa-miR-191-5p hsa-miR-1224-3p hsa-miR-3156-5p hsa-miR-5692c hsa-miR-6734-3p hsa-miR-152-3p hsa-miR-376a-3p hsa-miR-6504-5p hsa-miR-23b-5p hsa-miR-3667-3p hsa-miR-92a-2-5p hsa-miR-877-5p hsa-miR-29b-3p hsa-miR-1275 hsa-miR-4697-5p hsa-miR-548p hsa-miR-6780a-3p hsa-miR-3689e hsa-miR-548aq-5p hsa-miR-4782-3p hsa-miR-484 hsa-miR-126-5p hsa-let-7f-5p hsa-miR-548at-5p hsa-miR-6868-5p
hsa-miR-1323 hsa-miR-8069 hsa-miR-7855-5p hsa-miR-4794 hsa-miR-4716-3p hsa-miR-1271-5p hsa-miR-3169 hsa-miR-331-3p hsa-miR-106a-5p hsa-miR-548ae-3p hsa-miR-602 hsa-miR-4642 hsa-miR-143-3p hsa-miR-130a-3p hsa-miR-6754-5p hsa-miR-8054 hsa-let-7a-3p hsa-miR-140-3p hsa-miR-7113-3p hsa-miR-4653-3p hsa-miR-193b-5p hsa-miR-4779 hsa-miR-4723-5p hsa-miR-329-3p hsa-miR-1304-3p
hsa-miR-466 hsa-miR-6799-5p hsa-miR-100-3p hsa-miR-1296-3p hsa-miR-4507 hsa-miR-4312 hsa-miR-4271 hsa-miR-181a-2-3p hsa-miR-99b-3p hsa-miR-129-5p hsa-miR-6504-3p hsa-miR-628-3p hsa-miR-4684-5p hsa-miR-802 hsa-miR-510-3p hsa-miR-18a-3p hsa-miR-4441 hsa-miR-4784 hsa-miR-223-5p hsa-miR-4284 hsa-miR-548f-5p hsa-miR-642a-5p hsa-miR-3675-5p hsa-miR-212-3p hsa-miR-8077
hsa-miR-412-3p hsa-miR-512-3p hsa-miR-548f-3p hsa-miR-34c-3p hsa-miR-3684 hsa-miR-548y hsa-miR-1343-3p hsa-miR-4758-5p hsa-miR-8070 hsa-miR-4677-3p hsa-miR-6841-3p hsa-miR-548o-5p hsa-miR-3620-3p hsa-miR-4438 hsa-miR-329-5p hsa-miR-4495 hsa-miR-1910-3p hsa-miR-1181 hsa-miR-4722-5p hsa-miR-4703-5p hsa-miR-548am-3p hsa-miR-302b-3p hsa-miR-1226-5p hsa-miR-4772-5p hsa-miR-4436b-3p
hsa-miR-6130 hsa-miR-764 hsa-miR-6846-5p hsa-miR-33b-5p hsa-miR-1343-5p hsa-miR-2277-3p hsa-let-7b-5p hsa-miR-8075 hsa-miR-6782-3p hsa-miR-939-5p hsa-miR-6129 hsa-miR-6893-5p hsa-miR-3155a hsa-miR-6887-5p hsa-miR-6822-5p hsa-miR-145-5p hsa-miR-548at-3p hsa-miR-548aj-5p hsa-miR-92a-3p hsa-miR-4692 hsa-miR-5008-3p hsa-miR-4638-5p hsa-miR-3663-5p hsa-miR-4452 hsa-miR-125b-5p
hsa-miR-194-5p hsa-miR-9-5p hsa-miR-7151-3p hsa-miR-513c-3p hsa-miR-4646-5p hsa-miR-373-3p hsa-miR-140-5p hsa-miR-424-5p hsa-miR-302a-3p hsa-miR-4430 hsa-miR-6864-3p hsa-miR-3170 hsa-miR-6794-5p hsa-miR-3920 hsa-miR-1827 hsa-miR-4502 hsa-miR-6834-3p hsa-miR-548i hsa-miR-646 hsa-miR-548as-5p hsa-miR-570-3p hsa-miR-548h-5p hsa-miR-548aj-3p hsa-miR-744-5p hsa-miR-1470
hsa-miR-548av-5p hsa-miR-744-3p hsa-miR-215-5p hsa-miR-6763-5p hsa-miR-3166 hsa-miR-4666a-5p hsa-miR-1267 hsa-miR-548d-5p hsa-miR-449c-5p hsa-miR-3941 hsa-miR-548d-3p hsa-miR-4769-3p hsa-miR-148b-3p hsa-miR-5787 hsa-miR-1178-3p hsa-miR-92b-3p hsa-miR-5681a hsa-miR-4524b-5p hsa-miR-629-5p hsa-miR-8485 hsa-miR-1255a hsa-miR-548z hsa-miR-4446-3p hsa-miR-4446-5p hsa-miR-5571-5p
hsa-miR-6751-5p hsa-miR-548w hsa-miR-6868-3p hsa-miR-146b-5p hsa-miR-190a-3p hsa-miR-3919 hsa-miR-7977 hsa-miR-520a-5p hsa-miR-3935 hsa-miR-6799-3p hsa-miR-2113 hsa-miR-379-5p hsa-let-7g-5p hsa-miR-548aq-3p hsa-miR-640 hsa-miR-562 hsa-miR-548aw hsa-miR-5580-3p hsa-miR-548am-5p hsa-miR-4420 hsa-miR-4294 hsa-miR-423-5p hsa-miR-18a-5p hsa-miR-526b-5p hsa-miR-668-3p
hsa-miR-1324 hsa-miR-539-5p hsa-miR-5010-5p hsa-miR-942-5p hsa-miR-548m hsa-miR-571 hsa-miR-106b-3p hsa-miR-6778-3p hsa-miR-4723-3p hsa-miR-4503 hsa-miR-548k hsa-miR-8089 hsa-miR-3689a-5p hsa-miR-4653-5p hsa-miR-1248 hsa-miR-300 hsa-miR-6790-3p hsa-let-7e-5p hsa-miR-4445-5p hsa-miR-3191-5p hsa-miR-151a-5p hsa-miR-4256 hsa-miR-6824-3p hsa-miR-548ao-5p hsa-miR-4650-3p
hsa-miR-1825 hsa-miR-520d-3p hsa-miR-326 hsa-miR-155-5p hsa-miR-541-3p hsa-miR-20a-5p hsa-miR-6752-3p hsa-miR-5003-3p hsa-miR-33a-5p hsa-miR-8057 hsa-miR-184 hsa-miR-6825-5p hsa-miR-576-5p hsa-miR-3690 hsa-miR-6821-3p hsa-miR-1911-5p hsa-miR-138-5p hsa-miR-4704-5p hsa-miR-548az-3p hsa-miR-302a-5p hsa-miR-6079 hsa-miR-216b-5p hsa-miR-3686 hsa-miR-4682 hsa-miR-4330
hsa-miR-335-5p hsa-miR-4522 hsa-miR-142-3p hsa-miR-548l hsa-miR-362-3p hsa-miR-548bb-3p hsa-miR-5011-5p hsa-miR-485-3p hsa-miR-7-5p hsa-miR-1260b hsa-miR-3183 hsa-miR-204-3p hsa-miR-195-3p hsa-miR-10b-3p hsa-miR-762 hsa-miR-369-3p hsa-miR-204-5p hsa-miR-139-3p hsa-miR-577 hsa-miR-8079 hsa-miR-106a-3p hsa-miR-383-3p hsa-miR-498-5p hsa-miR-658 hsa-miR-324-5p
hsa-miR-219b-5p hsa-miR-4785 hsa-miR-605-3p hsa-miR-6125 hsa-miR-6793-5p hsa-miR-4671-3p hsa-miR-34b-3p hsa-miR-192-5p hsa-miR-302c-5p hsa-miR-15a-5p hsa-miR-6775-3p hsa-miR-548o-3p hsa-miR-374a-3p hsa-miR-4740-3p hsa-miR-3934-5p

microRNA set: miRNA binding (GO:0035198)
